pharyngeal arch 4
Danio rerio, ZFIN single-gene phenotypes, by affected structure or process

Identifier: ZFA:0001607
Synonyms: branchial arch 2; gill arch 2; visceral arch 4
Parent terms: is a pharyngeal arch 3-7
Child terms with annotated genes: pharyngeal arch 4 skeleton (45); aortic arch 4 (2)
Aspect: zebrafish anatomy

Genes whose perturbation gives this phenotype (17):
- chd7 (chromodomain helicase DNA binding protein 7): (decreased amount) AB + MO2-chd7 ZDB-PUB-180122-2; (decreased amount) chd7<ck004a/ck004a> ZDB-PUB-180122-2
- cygb1 (cytoglobin 1): (decreased amount) cygb1<sud20/sud20> (RW) ZDB-PUB-201229-21
- dio3b (iodothyronine deiodinase 3b): (increased amount) WT + MO1-dio3b ZDB-PUB-121205-29
- dmrt2b (doublesex and mab-3 related transcription factor 2b): (neural crest decreased amount) ba2Tg; ioz15Tg + MO3-dmrt2b ZDB-PUB-181021-1
- edn1 (endothelin 1): (mesenchymal cell physical object quality) edn1<tf216b/tf216b> ZDB-PUB-000824-27; (ventral region physical object quality) edn1<tf216b/tf216b> ZDB-PUB-000824-27
- eng (endoglin): (artery increased size) eng<ump11/ump11> (AB) ZDB-PUB-230602-39
- fgf3 (fibroblast growth factor 3): (has fewer parts of type cranial neural crest) AB + MO1-fgf3 ZDB-PUB-130905-15
- foxi1 (forkhead box i1): (hypoplastic) foxi1<hi3747Tg> ZDB-PUB-030425-24
- gdf3 (growth differentiation factor 3): (absent) gdf3<fb20a/fb20a> ZDB-PUB-180802-10
- hmgcrb (3-hydroxy-3-methylglutaryl-CoA reductase b): (decreased amount) hmgcrb<s617/s617> ZDB-PUB-160805-4; (decreased amount) hmgcrb<s617/+> ZDB-PUB-160805-4
- myf5 (myogenic factor 5): (has fewer parts of type cranial neural crest) AB + MO1-myf5 ZDB-PUB-130905-15
- nkx2-5 (NK2 homeobox 5): (decreased distribution) WT + MO2-nkx2.5 ZDB-PUB-170122-1
- nucleolin (nucleolin multifunctional protein): (decreased distribution) ncl<hi2078Tg/hi2078Tg> (AB/TU) ZDB-PUB-220629-7
- phf8 (PHD finger protein 8): (deformed) WT + MO1-phf8 ZDB-PUB-100719-42
- prdm1a (PR domain containing 1a, with ZNF domain): (decreased object quality) AB + MO2-prdm1a ZDB-PUB-150327-6
- tbx1 (T-box transcription factor 1): (absent) tbx1<tu285/tu285>; fb7Tg ZDB-PUB-180802-10; (absent) tbx1<tu285/tu285> ZDB-PUB-180802-10
- thraa (thyroid hormone receptor alpha a): (decreased amount) WT + MO2-thraa ZDB-PUB-121205-29

Further genes annotated to more specific terms (42):
- pax1a (paired box 1a)
- kat2a (lysine acetyltransferase 2A)
- unm_tn14
- unm_tn20c
- stat4 (signal transducer and activator of transcription 4)
- dul
- unm_tq235b
- unm_tp230
- trpm7 (transient receptor potential cation channel, subfamily M, member 7)
- kat2b (lysine acetyltransferase 2B)
- unm_tm42d
- unm_tj229g
- unm_ty224
- unm_tw4
- hdac4 (histone deacetylase 4)
- tfap2a (transcription factor AP-2 alpha)
- unm_ty5
- rerea (arginine-glutamic acid dipeptide (RE) repeats a)
- unm_th9
- brpf1 (bromodomain and PHD finger containing, 1)
- unm_ty7c
- unm_tm102e
- ser
- nup62l (nucleoporin 62 like)
- unm_tg239a
- unm_tm9d
- med14 (mediator complex subunit 14)
- unm_tc294a
- unm_tt227c
- acvr2aa (activin A receptor type 2Aa)
- pax1b (paired box 1b)
- gdf6a (growth differentiation factor 6a)
- unm_tm88e
- pold1 (polymerase (DNA directed), delta 1, catalytic subunit)
- unm_ty17b
- unm_tp46
- pio
- unm_tg279
- lrp5 (low density lipoprotein receptor-related protein 5)
- pknox1.2 (pbx/knotted 1 homeobox 1.2)
- furina (furin, paired basic amino acid cleaving enzyme a)
- tcf21 (transcription factor 21)
